PD081927
Homo sapiens, Probes & Drugs

Targets (4):
- CTSS (cathepsin S): biochemical pActivity 6.52
- CTSK (cathepsin K): biochemical pActivity 9.7
- CTSL (cathepsin L): biochemical pActivity 5.83
- CTSB (cathepsin B): biochemical pActivity 5.79
